ribose 5-phosphate isomerase deficiency pathway
Homo sapiens, Rat Genome Database Pathway Ontology annotations

A disorder due to alteration in the pentose phosphate metabolic pathway.

Identifier: PW:0001704
Parent terms: is a inborn error of carbohydrate metabolism pathway
Evidence codes: EXP inferred from experiment

Genes annotated directly: EXP from SMPDB (15):
ALDOA, DERA, FBP1, G6PD, GPI, PFKL, PGD, PGLS, PGM1, PRPS1L1, RBKS, RPE, RPIA, TALDO1, TKT
